CNR1 (Homo sapiens): relations recorded in MSigDB transcription factor motif sets

CNR1 has its expression controlled by FOXO4; GATA4; LEF1; TP53.